Disease: Scotoma, Central
Species: Homo sapiens
Database: DisGeNET, all sources
UMLS: C0152191
Class: Finding

Score 0.1 to 0.3 (43):
ABCA4, CFAP410, CACNA1F, CNGA3, CRX, CYP1B1, TIMM8A, GNAT2, MT-ATP6, MT-CO1, MT-CO3, MT-CYB, MT-ND1, MT-ND2, MT-ND4, MT-ND4L, MT-ND5, MT-ND6, MYOC, NDUFS2, OPA1, PDE6C, PDE6H, RBP3, RDH5,
PRPH2, RHO, RLBP1, RPGR, ELOVL4, PROM1, RAB28, ITM2B, MFN2, DNM1L, ATF6, IMPG2, CNGB3, OPA3, TMEM126A, MTRFR, MFSD8, POC1B
